# abnormality of the labia

Organism: Homo sapiens
Source: Harmonizome dataset HPO Gene-Disease Associations
Set type: phenotype
Association: gene-phenotype associations by mapping disease genes to disease phenotypes
Measurement: association by data aggregation

An anomaly of the labia, the externally visible portions of the vulva. (Human Phenotype Ontology, HP_0000058)

Genes (26):
- ORC1 (origin recognition complex subunit 1)
- RIPK4 (receptor interacting serine/threonine kinase 4)
- NDN (necdin, MAGE family member)
- LMNA (lamin A/C)
- ORC4 (origin recognition complex subunit 4)
- CHD7 (chromodomain helicase DNA binding protein 7)
- KAT6B (lysine acetyltransferase 6B)
- PORCN (porcupine O-acyltransferase)
- WNT5A (Wnt family member 5A)
- IRF6 (interferon regulatory factor 6)
- RAB3GAP2 (RAB3 GTPase activating non-catalytic protein subunit 2)
- SNRPN (small nuclear ribonucleoprotein polypeptide N)
- B3GLCT (beta 3-glucosyltransferase)
- ROR2 (ROR family WNT receptor 2)
- SETBP1 (SET binding protein 1)
- ATIC (5-aminoimidazole-4-carboxamide ribonucleotide formyltransferase/IMP cyclohydrolase)
- AGPAT2 (1-acylglycerol-3-phosphate O-acyltransferase 2)
- BSCL2 (BSCL2 lipid droplet biogenesis associated, seipin)
- TP63 (tumor protein p63)
- FGFR2 (fibroblast growth factor receptor 2)
- NIPBL (NIPBL cohesin loading factor)
- POR (cytochrome p450 oxidoreductase)
- ESCO2 (establishment of sister chromatid cohesion N-acetyltransferase 2)
- SEMA3E (semaphorin 3E)
- CHRNG (cholinergic receptor nicotinic gamma subunit)
- UBE3B (ubiquitin protein ligase E3B)

Link: http://compbio.charite.de/hpoweb/showterm?id=HP:0000058
